cellular response to glucose stimulus
Dictyostelium discoideum, Gene Ontology annotations

Any process that results in a change in state or activity of a cell (in terms of movement, secretion, enzyme production, gene expression, etc.) as a result of a glucose stimulus.

Identifier: GO:0071333
Parent terms: is a intracellular glucose homeostasis; is a response to glucose; is a cellular response to hexose stimulus
Aspect: biological process
Evidence codes: IBA biological aspect of ancestor; IEA electronic annotation; IMP mutant phenotype

Genes annotated directly (3):
- fhbB (hypothetical protein): acts upstream of or within, IMP PMID:10791894 | involved in, IEA
- fhbA (hypothetical protein): acts upstream of or within, IMP PMID:10791894 | involved in, IEA
- DDB_G0271904 (phosphoenolpyruvate carboxykinase): involved in, IBA
